Organism: Homo sapiens
Source: ChEA3 tissue library, pancreas
Content: genes co-expressed with the factor in samples of this tissue

Co-expressed genes (300):
E2F1, TACC3, HPCAL1, AXL, KIF2C, MRGBP, CITED4, RUMY1, C11orf68, KIFC1, CDCA5, PRR11, CDCA8, PRC1, PKMYT1, NCAPG2, RHOF, RACGAP1, ESPL1, KIF23, ADORA2B, HTR7, NCAPH, RUMY4, GINS1,
KIF20A, DNMBP, CDCA4, FHL2, HROB, NCAPD3, HJURP, RUMY2, IL31RA, CENPO, PSRC1, FOSL1, HSF2BP, CDC20, ZWINT, MCIDAS, CDK1, CENPA, DRAP1, SH2D5, UHRF1, DNAAF5, CCDC85B, TWNK, H2AX,
BUB1B, POLA2, ARHGAP11A, KIF11, TEDC2, NOC2L, CDC25B, AURKA, FTSJ1, CCNA2, CDT1, RAD54L, CCNF, SLC35F2, LMNB2, RUVBL2, CEP55, IRAK1, CENPH, WDR62, FJX1, UCK2, KIF22, ATAD3A, EPHA2,
PROSER2, KIF4A, TICRR, MTX1LP, KIF18B, EME1, PHLDA2, STIL, GPR39, HASPIN, FANCI, GJB3, SNX8, PLK4, UBE2M, KCTD5, TK1, DEPDC1, FAM53A, TCOF1, SRM, INCENP, TROAP, ACP7, BUB1,
PEX14, CIT, DTL, ATP5MC1P4, ERLIN1, MCM2, ADRA1B, FIGNL1, PLAU, LMNB1, PHF19, SMC4, RAD51, MYBL2, TAS1R3, UBE2S, SHCBP1, E2F7, CDCA7L, MELK, ATIC, ORAI1, BIRC5, EZH2, PLK1,
DLGAP5, NSD2, DDIAS, HNRNPAB, SPC24, AKT1S1, TESMIN, TRIM28, MRTO4, SPAG5, TPX2, OOEP, CGAS, FOXC2, NETO2, NF2, CDC25A, EMD, MEPCE, TYMS, BZW2, NCAPG, U2AF2, CKAP2L, ARMC6,
TRIP13, LPCAT2, GNL3LP1, PLIN3, RNF26, DHFR, ACOT7, PFKP, SIGMAR1, LRRC46, SHC1, RRM2, GAS2L3, CIP2A, ERFE, PSMD3, CHEK1, GTSE1, HOXB7, KIF14, FEN1, DNASE1L1, MTHFD1, ORC1, RCC1L,
SBK3, ADRM1, NT5E, ADISSP, NCAPD2, NEMP1, SUV39H1, NCEH1, TOMM40, DEPDC1B, ANLN, ERCC6L, MYOF, PGAM5, CDC25C, BCAR3, CTPS1, TYSND1, RMI2, CCNE1, RGS20, BLM, OTX1, PAICS, HSPBP1,
DSN1, PRIM2, E2F8, PHLDA1, NUSAP1, MCM5, PXN, MGME1, TOP2A, TIMELESS, FANCG, NOLC1, DSCC1, MARVELD1, MCM7, EXO1, TCFL5, PRMT5, UBE2T, EPOP, KNL1, TRAIP, MCM10, PYCR1, IQGAP3,
BCL9L, MCM4, MCM8, HMGA1, TEX19, VSIR, CENPI, EHD1, KREMEN2, KIF24, TTK, OTUB2, PEX10, ALYREF, BCL2L12, SARS2, ECT2, ENTREP3, EIF3B, OSR2, DHCR7, DBF4, CD109, SLC16A13, RFC2,
PA2G4, BUB3, RBM42, TPD52L2, AC090505.5, TMPO, SIX4, APEX2, RNASEH2A, RCC1, TMEM185B, PPRC1, LBX2, C10orf55, MRPL12, ZBTB45P2, FOXK2, ZNF341, B4GALNT1, MEAK7, AC243687.1, FADD, TMEM171, RNF223, TUBA1C,
RFWD3, IPO4, VARS1, TUBG1, MCM3, TSPAN4, SYDE1, TUBB4B, PPP2R5D, RGS9BP, MYBL1, PSMD13, FANCE, DPH2, SNRPB, NFE2L3, ARHGAP23, MICB, AUNIP, ARHGAP19, RP11-564D11.3, PIMREG, CDC6, DTYMK, TCF19

Transcription factor: FOXD1 (forkhead box D1)
